GO term: Ndc80 complex
Species: Xenopus laevis
Database: Gene Ontology annotations
Description: An essential outer kinetochore complex involved in the attachment of microtubule ends to the chromosomes during mitosis.
Identifier: GO:0031262
Synonyms: Nuf2-Ndc80 complex
Parent terms: is a protein-containing complex; part of outer kinetochore
Aspect: cellular component
Evidence codes: IEA electronic annotation; ISS sequence or structural similarity

Genes annotated directly (2):
- ndc80.L (NDC80 kinetochore complex component L homeolog): part of, IEA
- spc24.L (SPC24, NDC80 kinetochore complex component L homeolog): part of, ISS

Genes annotated directly: part of, IEA; ISS (4):
nuf2.L, nuf2.S, ndc80.S, spc25.L
